Organism: Homo sapiens
Source: Gene Ontology annotations
Aspect: biological process
Evidence codes: TAS traceable author statement

Genes annotated directly (1):
- SLC18A2 (solute carrier family 18 member A2): involved in, TAS PMID:21563316

GO term: dopamine loading into synaptic vesicle
The active transport of dopamine neurotransmitters into a synaptic vesicle.
Identifier: GO:0160310
Parent terms: is a aminergic neurotransmitter loading into synaptic vesicle; is a organic hydroxy compound transport
